LOVO-large intestine
Homo sapiens, Enrichr library Achilles fitness

Set type: genes whose shRNA knockdown changes the fitness of a cancer cell line more than in other lines
Resource: http://www.broadinstitute.org/achilles

Fitness increased (108):
ABCB5, AP2M1, AP2S1, ARHGDIG, ATF4, ATP5F1C, ATP6V1C2, BCL2L11, BPTF, CASP5, CBFA2T3, CCL21, CDH7, CHEK2, CLNK, CNNM4, CST11, CUL5, DDB2, DDX6, DNAI7, EFCAB3, FAHD1, FBN2, FBP2,
FKBP9, GAP43, GJB1, GRHL2, GTF2IRD2, GTF2IRD2B, GTF2IRD2P1, GVINP1, HCRTR2, HNRNPA1L2, HUNK, IDH1, IFI30, IRF2BPL, ITGAM, LEO1, LEP, LMO7, LRP11, MED30, MICU1, MON1B, MS4A8, MTHFD1, NAA25,
NAT10, NDUFAF1, NES, NF1, NIT1, NME5, NPRL2, NUMA1, NUP214, OTUD7B, PAQR6, PCDHGA10, PCSK9, PDE6A, PDIK1L, PHAX, PHKA1, PHLPP2, PLCB4, PLK4, POLDIP3, POLE, POLR2G, PPRC1, PRDX3,
PRKAR1A, PSMA4, PTBP1, PTGS2, RAB43, RGS16, RIMS3, RPAP1, RSAD1, S100A4, SACS, SFXN1, SGO1, SLC25A23, SNAPC2, SNRPF, SRSF8, SRY, ST7, SYCP2L, TAS2R45, TCN2, TFAP2A, TP53, TRAF4,
TRIM24, TSHZ2, UBR2, UGT2B4, URI1, USPL1, ZNF521, ZNF546

Fitness decreased (85):
- ABCA5 (ATP binding cassette subfamily A member 5)
- ABHD14A (abhydrolase domain containing 14A)
- ADI1 (acireductone dioxygenase 1)
- BBOX1 (gamma-butyrobetaine hydroxylase 1)
- BCL2L1 (BCL2 like 1)
- BCLAF1 (BCL2 associated transcription factor 1)
- C6orf118 (chromosome 6 open reading frame 118)
- CABP1 (calcium binding protein 1)
- CBLL2 (Cbl proto-oncogene like 2)
- CD58 (CD58 molecule)
- CLASP1 (cytoplasmic linker associated protein 1)
- CTNNB1 (catenin beta 1)
- DCTN1 (dynactin subunit 1)
- DFFA (DNA fragmentation factor subunit alpha)
- DPP9 (dipeptidyl peptidase 9)
- EBF1 (EBF transcription factor 1)
- EIF2B3 (eukaryotic translation initiation factor 2B subunit gamma)
- EIF2B4 (eukaryotic translation initiation factor 2B subunit delta)
- ENC1 (ectodermal-neural cortex 1)
- EVPL (envoplakin)
- FBXO21 (F-box protein 21)
- FCGBP (Fc gamma binding protein)
- FGF3 (fibroblast growth factor 3)
- FOXP2 (forkhead box P2)
- FUS (FUS DNA/RNA binding protein)
- GATAD2A (GATA zinc finger domain containing 2A)
- GLS (glutaminase)
- GPR174 (G protein-coupled receptor 174)
- HCFC2 (host cell factor C2)
- HIPK4 (homeodomain interacting protein kinase 4)
- HNF1A (HNF1 homeobox A)
- HNRNPL (heterogeneous nuclear ribonucleoprotein L)
- HSD17B1 (hydroxysteroid 17-beta dehydrogenase 1)
- HSD17B11 (hydroxysteroid 17-beta dehydrogenase 11)
- HSPA8 (heat shock protein family A (Hsp70) member 8)
- KCNJ15 (potassium inwardly rectifying channel subfamily J member 15)
- LAD1 (ladinin 1)
- LIMD1 (LIM domain containing 1)
- LOC731605
- MAD1L1 (mitotic arrest deficient 1 like 1)
- MATN3 (matrilin 3)
- MBNL1 (muscleblind like splicing regulator 1)
- MBOAT7 (membrane bound acylglycerophosphatidylinositol O-acyltransferase MBOAT7)
- MCM2 (minichromosome maintenance complex component 2)
- MDM4 (MDM4 regulator of p53)
- MYBL1 (MYB proto-oncogene like 1)
- MYCBP2 (MYC binding protein 2)
- NELFE (negative elongation factor complex member E)
- NIN (ninein)
- NRIP3 (nuclear receptor interacting protein 3)
- OPN1LW (opsin 1, long wave sensitive)
- OPN1MW (opsin 1, medium wave sensitive)
- OPN1MW2 (opsin 1, medium wave sensitive 2)
- OR13A1 (olfactory receptor family 13 subfamily A member 1)
- OR3A2 (olfactory receptor family 3 subfamily A member 2)
- PIK3CB (phosphatidylinositol-4,5-bisphosphate 3-kinase catalytic subunit beta)
- PIK3R1 (phosphoinositide-3-kinase regulatory subunit 1)
- PKMYT1 (protein kinase, membrane associated tyrosine/threonine 1)
- PLOD1 (procollagen-lysine,2-oxoglutarate 5-dioxygenase 1)
- PLSCR3 (phospholipid scramblase 3)
- PLXNA4 (plexin A4)
- POM121 (POM121 transmembrane nucleoporin)
- PRPF3 (pre-mRNA processing factor 3)
- RASGRP2 (RAS guanyl releasing protein 2)
- RGL4 (ral guanine nucleotide dissociation stimulator like 4)
- RIN2 (Ras and Rab interactor 2)
- S1PR5 (sphingosine-1-phosphate receptor 5)
- SAR1B (secretion associated Ras related GTPase 1B)
- SCO2 (synthesis of cytochrome C oxidase 2)
- SDR16C5 (short chain dehydrogenase/reductase family 16C member 5)
- SLC25A22 (solute carrier family 25 member 22)
- SPINK4 (serine peptidase inhibitor Kazal type 4)
- SRI (sorcin)
- SRRT (serrate, RNA effector molecule)
- ST13P4 (ST13, Hsp70 interacting protein pseudogene 4)
- SUZ12 (SUZ12 polycomb repressive complex 2 subunit)
- THAP12 (THAP domain containing 12)
- TMEM256-PLSCR3 (TMEM256-PLSCR3 readthrough (NMD candidate))
- TP73 (tumor protein p73)
- TUBG1 (tubulin gamma 1)
- UVRAG (UV radiation resistance associated)
- VAMP7 (vesicle associated membrane protein 7)
- YME1L1 (YME1 like 1 ATPase)
- ZFP64 (ZFP64 zinc finger protein)
- ZNF568 (zinc finger protein 568)
